Organism: Homo sapiens
Source: Enrichr library SubCell BarCode
Set type: proteins located in a subcellular compartment
Resource: http://www.subcellbarcode.org/

Genes (280):
GRTP1, HRAS, CASK, CMTM4, DCBLD1, RHBDF1, ATP2B1, PLPP1, ABCC5, ZDHHC14, MPRIP, TSPAN9, CGAS, ADM2, SLC26A2, VRK2, ADCY3, SLC12A7, CDC50B, FZD7, MST1R, ATP10D, SLCO3A1, SLC4A2, ARVCF,
CTDSP1, GNAQ, SLC19A1, ATP1A2, TMEM51, RHBDF2, KCNJ11, TMEM231, NCAM2, ITGA6, ADCY9, SLC4A7, SLC2A1, TMEM54, EEPD1, BTN3A1, SLCO4A1, CNNM1, PDE8A, TRIM13, MARVELD3, ADAM10, KRT71, SLC3A2, DAGLA,
SLC5A6, MMP15, RASGEF1A, RFTN1, FMNL2, CTNNA2, SDC1, NECTIN2, TMEM154, TMEM237, GNA13, RAP2C, ORAI1, MYO1C, SNAP23, ABLIM3, RHOBTB3, ADGRA3, COL17A1, GNB2, MARVELD2, LBR, BCL2L12, PLXNA2, ENPP1,
NECTIN3, NPTN, GNAI3, INSR, GJB3, FARP1, MDFIC, F11R, PLCD3, PRRG4, EGFR, SEMA4D, SLC12A2, CD276, KRT7, ADGRL2, FRS2, DCBLD2, CNNM4, STEAP2, KRT18, EPHA1, TENM3, ATP1B3, SLC6A6,
ERBB2, PLSCR1, MPZL1, DSG2, KCNN4, FZD6, CTNNB1, GNA15, GNB1, MMP19, FLVCR1, PCNX3, RAP2A, MOSPD1, ALCAM, CD99L2, CDH1, ORAI2, TMEM256-PLSCR3, CNNM2, JAK1, SLC16A5, SH3BP4, GNA11, KRT19,
OCLN, LRRC8B, SLC75A1, SVIP, KITLG, KRT15, PVR, PTPRE, KRT13, BMP2K, CHIC2, NOTCH2, AP2A2, LRRC8D, EPB41L4B, CTNNA1, C1orf21, PLXNB1, CCNYL1, ARL15, SLC16A3, ATP2B4, ZIC2, SLC29A2, SLITRK6,
FARP2, MYO1B, SLC7A11, SLC39A10, TLR5, CD274, TRPM7, SLC9A1, ATP2B2, CAPN5, CXADR, ITGB4, SLC39A6, DAAM1, STEAP1, ZBTB39, ABCC3, LIN7B, PANX1, ZDHHC18, PI4KA, SLC44A1, CD47, GNAS, SLC16A1,
AAAS, IRAG2, MACF1, CEP89, PALM, LRP6, CHRM3, DCUN1D3, ABCC1, PTPRZ1, GNAI2, KRT23, C3orf52, EPHB3, ATP1B1, TTC7A, ATP1A1, EPHB2, ZDHHC5, STX4, ITGA2, KRT72, GJC1, MYORG, ZDHHC8,
RELL1, CD58, S100A16, SMPD3, SLC1A5, PTK7, FAM234A, ADCY6, DTNB, GNA12, LRRC8A, KIDINS220, FLRT3, EPB41L4A, SLC26A6, MFAP3, EFR3A, KIRREL1, GNAO1, VANGL1, LYN, TYRO3, PXDC1, PAK6, CD99,
SLC7A5, TM7SF2, DTNA, INPP5A, RGS20, P2RY2, NECTIN4, S100A14, NCAM1, HYCC1, NEU3, SMAGP, EPHA2, FZD1, GNG4, BTN2A1, USP6NL, GUCD1, C11orf52, EPB41L5, GPR39, GNAI1, IL18R1, EPCAM, PLPP2,
SLC6A9, IGF1R, PAG1, DCAKD, CTNND1, ADGRE2, CCDC122, CD46, BLTP1, KRT8, EFNB2, SLC29A1, BSG, GNG12, LRRC8C, ATP8B1, CNNM3, EMB, TMEM94, NDC1, JUP, LRRC8E, CCNY, C1orf159, MYO1D,
SLC1A4, TMEM214, GOLGA7, ITGB1, MT-ND6

Set: H322 Secretory S4 30609389
